negative regulation of filopodium assembly
Mus musculus, Gene Ontology annotations

Any process that stops, prevents, or reduces the frequency, rate or extent of the assembly of a filopodium, a thin, stiff protrusion extended by the leading edge of a motile cell such as a crawling fibroblast or amoeba, or an axonal growth cone.

Identifier: GO:0051490
Synonyms: down regulation of filopodium formation; down-regulation of filopodium formation; downregulation of filopodium formation; negative regulation of filopodia biosynthesis; negative regulation of filopodia formation; negative regulation of filopodium formation
Parent terms: is a regulation of filopodium assembly; is a negative regulation of plasma membrane bounded cell projection assembly
Regulates: negatively regulates filopodium assembly
Aspect: biological process
Evidence codes: IDA direct assay; IEA electronic annotation; IMP mutant phenotype; ISO sequence orthology; ISS sequence or structural similarity

Genes annotated directly (4):
- Arhgap44 (Rho GTPase activating protein 44): involved in, ISS; ISO; IEA
- Nrxn1 (neurexin I): involved in, IDA PMID:20869594
- Prkcd (protein kinase C, delta): involved in, IMP PMID:16940418
- Rab3ip (RAB3A interacting protein): involved in, ISO
